Organism: Candida albicans SC5314
Source: Gene Ontology annotations
Aspect: cellular component
Evidence codes: IEA electronic annotation

Genes annotated directly (1):
- CAALFM_C307770CA (uncharacterized protein): located in, IEA

Further genes annotated to more specific terms (3):
CAALFM_C111250WA, KAR3, STU2

GO term: microtubule end
Any end of a microtubule. Microtubule ends differ in that the so-called microtubule plus-end is the one that preferentially grows by polymerization, with respect to the minus-end.
Identifier: GO:1990752
Parent terms: is a cellular anatomical structure; part of microtubule
Child terms with annotated genes: microtubule plus-end (4); microtubule minus-end (1); mitotic spindle astral microtubule end (1)
